# moderately

Organism: Homo sapiens
Source: Harmonizome dataset GeneRIF Biological Term Annotations
Set type: biological term
Association: gene-biological term associations from literature-supported statements describing functions of genes
Measurement: association by literature curation

Genes (174):
ABCG8, LY6D, BIRC7, NR4A1, MSH6, CYP2C19, CHEK2, TIMP3, WNT1, F9, SAMHD1, BSG, CPB2, HK2, BRCA1, CD274, SCGB2A1, TP53, CYP2C9, GSTT1, EGFR, ABCB1, IGF1R, FST, PPARG,
TCF4, TRIM5, CLCN1, ADRA2B, LPL, SOD2, CCN5, MIF, CFH, S100B, CFTR, CRY2, HBB, NR4A2, FCER2, GJB1, ADH1C, NR4A3, CYP2C8, DYSF, ATXN3, ADORA2A, BST2, TNF, SOX2,
VEGFA, GPT, HRAS, NEUROD1, MGMT, CYP2J2, DNM2, PRSS33, TMEM18, RECK, CYP19A1, SPRY1, SMAD1, GGT2P, MMP9, B2M, SULT1E1, HP, NPPB, ARL11, CALCA, IL6, TBCB, TNNI3, RBL2,
HTR3C, GAST, HBG2, TLR9, PAM, BLTP2, XRCC1, TBCE, NPRL2, SRPX, NFKBIL1, MSX1, SOD1, VWF, MTERF1, NKX2-1, VDR, F2R, SMAD2, FTO, GOT1, GSTP1, FCER1A, UCP2, AVP,
CIP2A, LTA, SPRR2B, DMD, C3, DEFB103B, PON1, GSK3B, ST14, ADIPOQ, ABCG1, IL1B, ALPL, CRP, RXRA, IL18, MUC2, PYY, CHGA, SMAD5, NGF, RETN, CHRNA4, NPC1, TGFB1,
MAPT, TNNT2, ANGPTL3, ACE, CYP2D6, ADAMTS13, HSPA5, FGG, MIR21, VKORC1, POGLUT1, CCL2, UQCRC2, MAP2, SIGLEC7, IL1A, MDM2, IFNG, TRPM8, SMAD3, ZNF804A, CETP, GPC3, FASLG, HIF1A,
WASF2, DMC1, F7, ESR2, NTRK1, GJA1, CCK, UBE2Q2, TERT, ICAM1, CXCL8, RAC1, MC4R, AKR1B10, PLK1, C4B, DDX39B, MTHFR, PCSK9, SLURP1, NANOG, APOE, TNFRSF4, CEL
